# Rigid spine syndrome

Organism: Homo sapiens
Source: Enrichr library Rare Diseases AutoRIF ARCHS4 Predictions
Set type: genes associated with a disease
Resource: https://amp.pharm.mssm.edu/geneshot/

Genes (200):
ABRA AC013461.1 ACTA1 ACTN2 ACTN3 ADPRHL1 ADSS1 AGL AK1 ALPK3 AMPD1 ANKRD2 ANKRD23 APOBEC2 ASB10 ASB11 ASB2 ATP2A1 ATP2A2 BIN1 C10orf71 CA3 CACNA1S CACNG1 CALML6
CAND2 CASQ1 CASQ2 CAVIN4 CH17-472G23.4 CKM CKMT2 CLIC5 CMYA5 COQ8A CORO6 COX6A2 CRAT CSRP3 DCAF6 DES DHRS7C DUSP13B DUSP29 EFEMP2 ENO3 FBP2 FBXO40 FHL1 FHL3
FITM1 FXYD1 FYCO1 GPC1 GPD1L GYS1 H6PD HHATL HJV HRC HSPB2-C11orf52 HSPB6 HSPB7 HSPB8 ITGA7 JPH1 JPH2 KANK2 KCNJ12 KIF13A KIF1C KLHL31 KLHL38 KLHL40 KLHL41
LAMA2 LAMB2 LDB3 LDHD LMCD1 LMOD2 LRP1 LRRC14B LRRC2 LRRC39 MAP4 MB MFN2 MYADML2 MYBPC1 MYBPC2 MYF6 MYH1 MYH2 MYH7 MYL1 MYL11 MYL3 MYL9 MYLK2
MYO18A MYO18B MYOM1 MYOM2 MYOM3 MYOT MYOZ1 MYOZ2 MYPN NEB NFE2L1 NRAP NT5C1A OBSCN OGDH OPTN PACSIN3 PDE4DIP PDGFRB PDLIM3 PDLIM5 PEBP4 PERM1 PFKFB1 PFKM
PGAM2 PGM1 PLPP7 PPDPFL PPP1R12B PPP1R3A PPP1R3C PRKACA PRKAG3 PROB1 PTP4A3 PYGM RBM24 RP11-766F14.2 RPL3L RPL7P3 RYR1 SAMD4A SCN4A SEMA6C SETD7 SGCA SGCG SH3BGR SHISA4
SLC12A4 SLC25A4 SLC41A1 SLN SMCO1 SMPX SMTN SMTNL1 SMTNL2 SMYD1 SNTA1 SPEG SRL SRPK3 STAC3 STBD1 STYXL2 SVIL SYNM SYNPO SYNPO2L SYPL2 TACC2 TCAP TCEA3
TMEM38A TMEM52 TMOD4 TNNC1 TNNC2 TNNI1 TNNI2 TNNT1 TNNT3 TNS1 TNS2 TPM2 TRDN TRIM54 TRIM63 TSPAN9 TTN TXLNB UCP3 UNC45B USP13 VGLL2 XIRP1 XIRP2 ZBTB47
